regulation of cell projection organization
Gallus gallus, Gene Ontology annotations

Any process that modulates the frequency, rate or extent of a process involved in the formation, arrangement of constituent parts, or disassembly of cell projections.

Identifier: GO:0031344
Synonyms: regulation of cell projection organisation
Parent terms: is a regulation of cellular component organization
Regulates: regulates cell projection organization
Child terms with annotated genes: negative regulation of cell projection organization (60); positive regulation of cell projection organization (141); regulation of cell projection assembly (116); regulation of plasma membrane bounded cell projection organization (271); regulation of neuron projection arborization (4)
Aspect: biological process
Evidence codes: IBA biological aspect of ancestor; IEA electronic annotation

Genes annotated directly (4):
- LRRK2 (leucine rich repeat kinase 2): involved in, IBA
- SEMA4D (semaphorin 4D): involved in, IEA
- MACF1 (microtubule-actin crosslinking factor 1): involved in, IEA
- ERMN (ermin): involved in, IBA; IEA

Further genes annotated to more specific terms (275):
DMTN, NCKIPSD, PLXNB3, CEP135, DISC1, PTK2B, TRIM32, TENM1, BAG5, KIF21A, PROM2, FBXO7, SRCIN1, GFI1, RAB7L1, TIAM2, BMP5, TAPT1, E1BRA4, SFRP1, STK26, STK24, MYO3A, CAMK1, A0A8V0XIK0,
GORASP1, CBFA2T2, RCC2, ZFYVE27, CDC42EP4, FAT3, DBN1, TBR1, ZNF804A, ITM2C, RABL3, C15orf62, CCP110, ULK1, PODXL, PLCE1, KIAA0319, DRAXIN, CSMD3, SEPTIN7, NDEL1, NEDD4, TENM2, ANKRD27, EPHA2,
KCTD10, A0A8V0YN14, SEMA7A, GAP43, CAMSAP2, CDC42EP2, ARF6, FER, NCS1, MCIDAS, TCTEX1D2, TBC1D30, CDC50A, RAP2A, ULK2, PFN2, RREB1, PSEN1, SLIT2, LUZP1, PAK2, TXLNB, PACSIN1, CYFIP1, PRKD1,
HCK, TBC1D7, LZTS1, RELN, VIM, CAMK2G, ATP8B1, WDR44, P2RX7, THY1, OBSL1, ZNF365, FES, DEF8, MIEN1, EFHC2, CROCC, RLTPR, VIL1, PTK7, ATG3, TREM2, MOV10, RAB17, SIPA1L1,
MAPK15, NRP1, FMR1, ENPP2, CCDC88A, ARPC2, CDHR2, DOCK11, JUP, EPHA7, CHODL, EFNA5, VPS35, ARHGAP24, PAK1, SLITRK1, SCARF1, RAP1GAP1, NTRK1, TOX, MYO3B, RIPOR2, MYCBP2, CAPRIN2, RAB11FIP3,
RAPGEF6, PIK3R1, TNN, SDC2, DCDC2, IFT140, KIF9, ACAP3, NELL2, TRPM2, RHOQ, AGRN, SEMA3G, ANLN, ISLR, DIP2B, PLXNB2, RAB11A, CEP128, SPOCK1, MYLIP, NTRK2, CDH2, ABITRAM, ADGRB3,
ARHGAP44, MPHOSPH9, SFRP2, LOC107050775, BCL11A, ALK, ODF2, TRPV2, KCTD17, RALA, PAK3, SEPTIN9, ABI3, RAB40B, GDI1, LRP4, TSKU, PTPRS, MYO10, NEURL1, FRMD7, WASF2, CIB1, ISLR2, RBX1,
PALM, HECW2, SETX, CHN1, ZMYND10, PLPPR5, HRAS, FIGNL2, RAB21, DAB2IP, EVI5L, PRKCI, ARHGAP33, SEZ6, MAP2, LIMA1, EPHB3, RAPGEF1, LRRC4C, BMP7, MAP6, NEDD4L, IFT88, SS18L1, ALKAL2,
GOLGA4, KANK1, IFT20, MYO9A, NGEF, FST, CDK10, PAFAH1B1, ROBO1, CARMIL1, SPRY2, CDC42EP3, YAP1, STMN2, MAP3K13, RET, TNIK, PLXND1, POU4F2, CUX2, HECW1, ABL2, GPM6A, SRC, FZD4,
FYN, BMPR2, COBL, RAC1, INPP5F, PPFIA2, FBXW8, SH3YL1, IGF2BP1, TWF2, LZTS3, NCKAP1, KIF24, WRAP73, NTN1, RAB10, CAV1, EP300, KIF13B, TESK1, STK25, SARM1, CTNNA2, CEP97, ABHD17B,
ATOH7, EPS8L2, MNS1, GAK, CORO1B, RAPGEF2, KNDC1, APBB1, NEU4, FNBP1L, EPHA3, SNAP25, STAP1, A0A3Q2UD49, CDC42, LRRC7, CNTF, CDC42EP1, ITGA6, DSCAM, CUL3, RAC2, MSTN, EPHA4, KATNIP
